GO term: macroautophagy
Species: Canis lupus familiaris
Database: Gene Ontology annotations
Description: The autophagic process that proceeds via the formation of an autophagosome.
Identifier: GO:0016236
Parent terms: is a autophagy
Child terms with annotated genes: mitophagy (34); pexophagy (12); ribophagy (1); aggrephagy (9); nucleophagy (22); reticulophagy (20); glycophagy (10); lipophagy (4); autophagosome-lysosome fusion (14); autophagosome-endosome fusion (1); autophagosome maturation (32); xenophagy (2); autophagosome organization (71)
Aspect: biological process
Evidence codes: IBA biological aspect of ancestor; IEA electronic annotation; ISS sequence or structural similarity

Genes annotated directly (4):
- RAB2A (RAB2A, member RAS oncogene family): involved in, ISS
- UVRAG (UV radiation resistance associated): involved in, IBA
- VPS13A (vacuolar protein sorting 13 homolog A): involved in, IBA
- VPS13C (vacuolar protein sorting 13 homolog C): involved in, IBA

Genes annotated directly: involved in, IEA (23):
A0A8I3N7J8, ATG12, ATG14, ATG5, HDAC10, ILRUN, MAP1LC3C, PIK3C3, PIK3R4, STAM, STAM2, TBC1D5, TECPR1, TMEM74, ULK1, VCP, VPS25, VPS37B, VPS37C, VPS41, VTI1A, VTI1B, YOD1

Genes annotated directly: involved in, IBA; IEA (4):
- EI24 (EI24 autophagy associated transmembrane protein)
- LOC119866770 (vesicle transport through interaction with t-SNAREs homolog 1B-like)
- NBR1 (NBR1 autophagy cargo receptor)
- PLAA (phospholipase A2 activating protein)

Further genes annotated to more specific terms (124):
A0A8I3N0G2 A0A8I3NK50 A0A8I3NKE3 ACBD5 AFG2B AMBRA1 AP4M1 ARL8B ATG10 ATG101 ATG13 ATG16L1 ATG16L2 ATG2A ATG2B ATG3 ATG4A ATG4B ATG4C ATG4D ATG7 ATG9A ATG9B ATM ATP13A2
ATP2A2 ATP6V0A2 ATP6V0A4 AUP1 BECN1 BECN2 BNIP3 C9orf72 CALCOCO2 CHMP1A CHMP2A CHMP2B CHMP3 CHMP4A CHMP4C CHMP7 CLEC16A CLN3 DDRGK1 DNAJC16 EIF2S1 ELAPOR1 EMC6 EPG5 FUNDC1
GAA GABARAP HDAC6 IFGGB2 IFGGC1 IRGQ LAMP2 LGALS8 LIX1 LIX1L LOC100684769 LOC119865231 LOC481472 LOC481650 LRBA NIPSNAP1 NIPSNAP2 NSFL1C OGT OPTN PACS2 PDZD8 PEX2 PINK1 PIP4K2A
PIP4K2B PJVK PRKN RAB19 RAB1A RAB23 RAB33A RAB33B RAB39A RAB7A RB1CC1 RETREG2 RETREG3 RIMOC1 RUBCNL RUFY4 SMURF1 SNAP29 SNX14 SNX30 SNX7 SPART SQSTM1 STBD1 STX12
STX17 TCIRG1 TEX264 TMEM41B TP53INP1 TP53INP2 TRIM32 UBA5 UBAC2 UBQLN1 UBXN2B UFC1 UFM1 ULK2 ULK3 VMP1 VPS16 VPS33A WDFY3 WDR45B WDR81 WIPI1 WIPI2 YKT6
